# MACF1

Organism: Homo sapiens
Source: Harmonizome dataset Pathway Commons Protein-Protein Interactions
Set type: interacting protein
Association: protein-protein associations from low-throughput or high-throughput protein-protein interaction data
Measurement: association by data aggregation

microtubule-actin crosslinking factor 1. This gene encodes a large protein containing numerous spectrin and leucine-rich repeat (LRR) domains. The encoded protein is a member of a family of proteins that form bridges between different cytoskeletal elements. This protein facilitates actin-microtubule interactions at the cell periphery and couples the microtubule network to cellular junctions. Alternative splicing results in multiple transcript variants, but the full-length nature of some of these variants has not been determined. [provided by RefSeq, May 2013] (NCBI Entrez Gene Database, 23499)

Genes (1207):
AARS1, ABCE1, ABCF1, ABCF3, ACACA, ACAT1, ACLY, ACO2, ACOT13, ACP1, ACSM3, ACTA1, ACTB, ACTBL2, ACTC1, ACTL6A, ACTN4, ACTR1A, ACTR2, ACTR3, ADAMTSL4, ADNP, AFDN, AFG2A, AGFG1,
AHNAK, AIMP2, AK2, AKAP8, AKR1C1, AKR7A2, ALDH18A1, ALDH1B1, ALDOA, ALYREF, ANAPC1, ANAPC2, ANAPC7, ANKHD1, ANKRD17, ANLN, ANP32B, ANXA1, ANXA11, ANXA2, ANXA7, AP1B1, AP2A1, AP2A2, AP2B1,
AP2M1, AP2S1, APC, APOBEC3C, APOE, APRT, ARAP1, ARCN1, ARF1, ARF5, ARF6, ARFIP1, ARGLU1, ARHGEF1, ARHGEF2, ARID1A, ARID3A, ARID3B, ARL2, ARPC3, ARPC4, ASNS, ASPH, ATAD3A, ATF7IP,
ATP5F1A, ATP5F1B, ATP5F1C, ATP5ME, ATP5PO, ATP6V1B2, ATXN2L, AURKB, BAG2, BAG6, BAZ1A, BCAS2, BCLAF1, BID, BLVRB, BMP2K, BOLA2, BRD2, BRD4, BRD7, BRD8, BROX, BTAF1, BUB1, BUB1B,
BUB3, BYSL, BZW1, BZW2, C19orf53, C1QBP, CACYBP, CAD, CAND1, CAP1, CAPG, CAPN1, CAPNS1, CAPRIN1, CAPZA1, CAPZB, CARD10, CBL, CBX3, CCAR1, CCNB1, CCT2, CCT3, CCT4, CCT5,
CCT6A, CCT7, CCT8, CD2AP, CDC16, CDC20, CDC23, CDC27, CDC5L, CDC73, CDK1, CDK2, CDK9, CDKN2AIP, CEBPA, CELF2, CEP63, CFL1, CGGBP1, CHCHD3, CHD1L, CHD4, CHD8, CHEK1, CHERP,
CHMP2A, CHMP4B, CIRBP, CKAP5, CLASP1, CLIC1, CLIC2, CLIC5, CLINT1, CLNS1A, CLTA, CLTB, CLTC, CMAS, CNBP, CNN2, CNOT1, CNOT10, CNOT12, CNOT3, CNTNAP2, CNTNAP4, COASY, COMT, COPA,
COPB1, COPB2, COPE, COPG1, COPG2, COPS5, CORO1B, CORO1C, CPNE1, CPSF2, CPSF3, CPSF6, CPSF7, CRKL, CSE1L, CSNK1A1, CSNK1A1L, CSNK2A1, CSNK2B, CSRP1, CSTF3, CTCF, CTNNA1, CTNND1, CTSD,
CTSH, CUL1, CUL3, CWC15, DAB2, DARS1, DAZAP1, DBN1, DCTN2, DDB1, DDB2, DDOST, DDX1, DDX17, DDX18, DDX19A, DDX19B, DDX21, DDX39A, DDX39B, DDX3X, DDX41, DDX42, DDX47, DDX5,
DDX6, DECR1, DECR2, DEPDC7, DHX15, DHX16, DHX30, DIAPH1, DIDO1, DIMT1, DISC1, DLD, DMAP1, DNAJA1, DNAJB1, DNAJC7, DNAJC9, DNM1L, DNM2, DNMT1, DOCK5, DOCK8, DRG1, DSP, DTNBP1,
DTYMK, DYNC1H1, DYNC1LI1, DYNC1LI2, EBNA1BP2, ECPAS, ECT2, EDC4, EEF1A1, EEF1B2, EEF1D, EEF1E1, EEF2, EFTUD2, EHD1, EHD4, EHMT1, EIF2B4, EIF2D, EIF2S1, EIF2S3, EIF3A, EIF3B, EIF3C, EIF3D,
EIF3E, EIF3F, EIF3G, EIF3I, EIF3K, EIF3L, EIF4A1, EIF4A2, EIF4A3, EIF4E, EIF4G1, EIF4G2, EIF4H, EIF5, EIF5A, EIF5B, EIF6, ELAVL1, ELF2, ELP1, EMD, EMG1, ENAH, ENO1, EPB41,
EPB41L3, EPN1, EPPK1, EPRS1, EPS15, EPS15L1, EPS8L2, ERAL1, ERCC1, ERCC6L, ERLIN1, ERLIN2, ESD, ESRRA, ESYT1, ESYT2, ETF1, ETV6, EWSR1, EXOC1, EXOC2, EXOC4, EXOC5, EXOC7, EXOSC10,
FAF1, FANCD2, FANCI, FARSB, FASN, FAU, FBL, FDFT1, FEN1, FERMT1, FERMT3, FHL1, FHOD1, FKBP4, FLNA, FLNB, FLNC, FLOT1, FLOT2, FN1, FOXK1, FSCN1, FUBP1, FUBP3, FUS,
G3BP1, G6PD, GALE, GALK1, GANAB, GAPDH, GAR1, GART, GATAD2A, GCN1, GDI2, GEMIN4, GEMIN6, GLRX3, GLUD1, GMPS, GNAI3, GNAS, GNB1, GNB1L, GNB3, GOLGA4, GOLGA7, GOLGB1, GP1BB,
GPS2, GRB2, GSDME, GSTK1, GSTO1, GSTP1, GTF2B, GTF2I, GTF3C2, GTF3C5, GTPBP1, GTPBP4, GULP1, H1-0, H1-10, H1-2, H1-4, H1-5, H2AC1, H2AZ2, H2BC1, H2BC11, H2BC12L, H2BC13, H3-4,
H4C6, HADHA, HAUS7, HBA2, HBE1, HBG1, HBG2, HBS1L, HBZ, HDAC1, HDAC2, HDLBP, HEATR1, HECW2, HELLS, HIC2, HIP1, HIP1R, HIRA, HK2, HLTF, HMGA1, HMGA2, HMGB1, HMGB2,
HMGB3, HNF1A, HNRNPA0, HNRNPA1, HNRNPA2B1, HNRNPA3, HNRNPAB, HNRNPC, HNRNPD, HNRNPDL, HNRNPF, HNRNPH1, HNRNPH2, HNRNPH3, HNRNPK, HNRNPL, HNRNPM, HNRNPR, HNRNPU, HP1BP3, HSD17B10, HSP90AA1, HSP90AB1, HSP90B1, HSPA12A,
HSPA1B, HSPA5, HSPA6, HSPA8, HSPA9, HSPB1, HSPD1, HSPE1, HSPG2, HUWE1, IARS1, IDI1, IFT54, IGF2BP1, IGF2BP2, IGF2BP3, IGF2R, IGHG1, ILF2, ILF3, ILK, IMMT, IMPDH2, INPPL1, INTS1,
INTS3, INTS6, INTS8, IPO4, IPO5, IPO7, IPO9, IQGAP1, IST1, ITGA4, ITGA5, ITGAV, ITGB1, ITPK1, ITSN2, JUN, KANK2, KANSL1, KARS1, KDM1A, KHDRBS1, KHSRP, KIDINS220, KIF11, KIF21A,
KIF2C, KIF4A, KIFC1, KLF16, KNL1, KPNA2, KPNB1, KRT1, KRT10, KRT16, KRT18, KRT19, KRT2, KRT31, KRT5, KRT6A, KRT8, KRT9, LARP1, LARS1, LAS1L, LASP1, LCP1, LDHA, LDHB,
LENG9, LGALS1, LIG3, LIMS1, LIN28B, LMNA, LMNB1, LMO7, LONP1, LRBA, LRPPRC, LRRC1, LRRC40, LRRC59, LRWD1, LSM12, LSM3, LYPLA1, LYPLA2, LYZ, MACROD1, MACROH2A1, MAD1L1, MAGEE2, MAGI1,
MAP2K4, MAP2K7, MAP4, MAP7, MAPK1, MAPK9, MAPRE1, MARK2, MARS1, MATR3, MBNL1, MCM2, MCM3, MCM4, MCM5, MCM6, MCM7, MDH2, MDN1, MED12, MED12L, MED16, MED4, MELK, MEMO1,
MGME1, MIF, MPG, MPP1, MPP2, MRE11, MRPL13, MRPL19, MRPL43, MRPS23, MRPS28, MRPS34, MRPS6, MRTO4, MSH2, MSH3, MSH6, MSI2, MSN, MTA2, MTA3, MTHFD1, MTHFD1L, MTREX, MVP,
MYBBP1A, MYH10, MYH9, MYL12B, MYL4, MYL6, MYO15B, MYO18A, NAA15, NAA38, NACA, NACC1, NAPA, NAPG, NARS1, NAT10, NBN, NCAPD2, NCAPH, NCBP1, NCOR1, NDC80, NDUFA2, NDUFA5, NDUFA9,
NDUFS1, NDUFS3, NDUFV2, NECAP2, NELFB, NF1, NFAT5, NFKB2, NHP2, NIBAN2, NIPBL, NONO, NOP56, NOP58, NPM1, NQO1, NRCAM, NRF1, NRG1, NRXN1, NRXN2, NSF, NSUN2, NSUN5, NTPCR,
NUCLEOLIN, NUDC, NUDT21, NUF2, NUP107, NUP155, NUP188, NUP205, NUP210, NUP214, NUP93, OLA1, OPTN, ORC2, ORC3, OXSR1, PA2G4, PABPC1, PABPC4, PAFAH1B2, PAFAH1B3, PAICS, PAK4, PARP1, PARP2,
PARVA, PARVB, PCBP1, PCBP2, PCM1, PCMT1, PCNA, PCNT, PDAP1, PDCD10, PDCD5, PDCD6, PDCD6IP, PDHA1, PDHB, PDIA6, PDLIM5, PDLIM7, PEG10, PELO, PELP1, PES1, PFDN2, PFKL, PFKM,
PFKP, PFN1, PGAM5, PGK1, PHB1, PHB2, PHF5A, PHGDH, PI4KA, PICALM, PIK3R2, PIN1, PKM, PKN2, PLEC, PLK1, PLRG1, PLXND1, PMVK, PNKP, PNN, PNP, POLB, POLD1, POLG,
POLG2, POLR1C, POLR2C, POLR2E, POLR2H, POLR3A, POLR3B, POLR3C, POLR3D, POLR3E, POLR3F, POLR3H, POU2F1, PPA1, PPFIA1, PPIA, PPID, PPIH, PPIL1, PPM1D, PPP1CA, PPP1CB, PPP1CC, PPP2CA, PPP2R1A,
PPT1, PRCC, PRDX1, PRDX2, PRDX3, PRDX6, PRKCB, PRKCD, PRKDC, PRMT1, PRMT5, PRP4K, PRPF19, PRPF3, PRPF4, PRPF6, PRPF8, PRPS2, PRRC2C, PSMA1, PSMA2, PSMA3, PSMA4, PSMA5, PSMA6,
PSMA7, PSMB1, PSMB2, PSMB3, PSMB5, PSMB6, PSMC1, PSMC2, PSMC3, PSMC4, PSMC5, PSMC6, PSMD1, PSMD11, PSMD12, PSMD13, PSMD2, PSMD3, PSMD5, PSMD9, PSME3, PSMG1, PSMG2, PSTPIP2, PTBP1,
PTBP2, PTBP3, PTGES3, PTPN11, PTPN23, PUF60, PUM1, PYCR1, PYCR2, QARS, QKI, RAB10, RAB11B, RAB21, RAB35, RAB5C, RAB7A, RAC1, RAC2, RACGAP1, RACK1, RAD18, RAD50, RAE1, RALY,
RAN, RANBP1, RANBP2, RANGAP1, RAP1B, RAP2B, RARS1, RAVER1, RBBP4, RBBP5, RBBP7, RBM12, RBM14, RBM17, RBM3, RBM39, RBM4, RBM45, RBM7, RBMX, RCC1, RCC2, RCOR1, RECQL, REPIN1,
RFC1, RFC2, RFC3, RFC4, RFC5, RFX1, RFX5, RIF1, RNF130, RNF17, RNF32-DT, RNH1, ROCK2, RPA1, RPA2, RPA3, RPL10, RPL10A, RPL11, RPL12, RPL13, RPL13A, RPL14, RPL15, RPL17,
RPL18, RPL18A, RPL19, RPL21, RPL22, RPL23, RPL23A, RPL24, RPL26, RPL27A, RPL28, RPL29, RPL30, RPL31, RPL32, RPL35, RPL36, RPL38, RPL4, RPL5, RPL6, RPL7, RPL7A, RPL8, RPLP0,
RPLP2, RPN1, RPS10, RPS11, RPS13, RPS14, RPS15, RPS15A, RPS16, RPS18, RPS19, RPS2, RPS20, RPS21, RPS23, RPS24, RPS25, RPS26, RPS27, RPS28, RPS3, RPS3A, RPS4X, RPS4Y2, RPS5,
RPS6, RPS6KA4, RPS6KB2, RPS7, RPS8, RPS9, RPSA, RSL1D1, RSU1, RTCB, RTRAF, RUVBL1, RUVBL2, RXRB, S100A7, S100A8, S100A9, SAP18, SAR1A, SAR1B, SART1, SART3, SCAF8, SCAP, SCRIB,
SCYL2, SDCBP, SDHA, SDHB, SEC22B, SEC23A, SEC23B, SEC24C, SEC31A, SEC61B, SEH1L, SENP3, SEPTIN11, SEPTIN2, SEPTIN7, SEPTIN9, SET, SETX, SF1, SF3A1, SF3A2, SF3A3, SF3B1, SF3B2, SF3B3,
SFI1, SFPQ, SHC1, SHROOM3, SIN3A, SIPA1, SIRT7, SKIC2, SKIL, SLC25A1, SLC25A5, SLC2A1, SLC3A2, SLIRP, SMAP2, SMARCA4, SMARCA5, SMARCAD1, SMARCAL1, SMARCB1, SMARCC1, SMARCC2, SMARCD1, SMARCE1, SMC1A,
SMC2, SMC3, SMC4, SMCHD1, SMN2, SNAP23, SNAP29, SNAPC4, SNAPIN, SND1, SNRNP200, SNRNP40, SNRNP70, SNRPA, SNRPA1, SNRPB, SNRPD1, SNRPD2, SNRPD3, SNRPE, SNRPF, SNU13, SNW1, SNX12, SNX2,
SNX3, SOX2, SOX9, SPEN, SPTAN1, SPTBN1, SREK1, SRI, SRM, SRP14, SRP54, SRP68, SRP72, SRP9, SRRM1, SRSF1, SRSF3, SRSF4, SRSF6, SRSF7, SRSF9, SSB, SSBP1, SSRP1, SSUH2,
ST13, STAB1, STAG2, STAT3, STAT5B, STIP1, STK24, STMN1, STOM, STON2, STRAP, STX4, STXBP3, SUB1, SUGT1, SUMO1, SUPT16H, SUPT5H, SYK, SYMPK, SYNCRIP, TAF15, TAF5L, TAGLN2, TALDO1,
TANC2, TANGO6, TARDBP, TARS1, TBC1D15, TBL1XR1, TCERG1, TCP1, TERF2, TFAM, TFPI, TFRC, TGM2, THAP1, THOC2, THRAP3, TIA1, TIAL1, TK1, TKT, TLN1, TLN2, TMOD3, TMPO, TNFAIP2,
TNIK, TNPO1, TOMM34, TOP1, TOP2A, TPM3, TPR, TPX2, TRAP1, TRAPPC3, TRIM21, TRIM28, TRIP13, TRMT1L, TRMT6, TRRAP, TRUB1, TSG101, TSLIG3B, TTC9C, TTLL12, TUBA1C, TUBA4A, TUBB, TUBB4B,
TUBB6, TUBG1, TUBGCP2, TUBGCP3, TUBGCP4, TUFM, TWF1, TXN, TYMS, U2AF1, U2AF2, U2SURP, UBA5, UBAP2L, UBC, UBE2L3, UBE2M, UBE2N, UBE2S, UBL4A, UBL5, UBN1, UBR4, UCHL5, UCK2,
UHRF1, UMPS, UNC45A, UPF1, UPF2, USO1, USP10, USP15, USP24, USP39, UTP18, VAMP8, VAPA, VARS1, VASP, VCAM1, VCL, VCP, VDAC1, VDAC2, VIM, VPS26A, VPS28, VPS33A, VPS33B,
VPS35, VPS36, VPS51, VTA1, WDR18, WDR33, WDR36, WRNIP1, XPO1, XPO5, XRCC1, XRCC5, XRCC6, XRN2, YARS1, YBX1, YBX3, YEATS4, YES1, YLPM1, YTHDF2, YWHAB, YWHAE, YWHAG, YWHAH,
YWHAQ, YWHAZ, ZBTB7C, ZC3HC1, ZNF638, ZW10, ZYX

Link: http://www.ncbi.nlm.nih.gov/gene/23499
